# ossification

Organism: Xenopus tropicalis
Source: Gene Ontology annotations
Aspect: biological process
Evidence codes: IBA biological aspect of ancestor; IEA electronic annotation

The formation of bone or of a bony substance, or the conversion of fibrous tissue or of cartilage into bone or a bony substance.

Genes annotated directly (2):
- tmem119 (transmembrane protein 119): acts upstream of or within, IEA
- ext1 (exostosin glycosyltransferase 1): acts upstream of or within, IEA

Genes annotated directly: involved in, IBA (5):
runx1, runx2, runx3, tcirg1, tnfrsf11a

Further genes annotated to more specific terms (18):
- myoc (myocilin, trabecular meshwork inducible glucocorticoid response)
- ifitm5 (interferon induced transmembrane protein 5)
- bmpr2 (bone morphogenetic protein receptor type II)
- bglap (bone gamma-carboxyglutamate protein)
- sema4d (semaphorin 4D)
- nog (noggin)
- LOC116408818 (parathyroid hormone 4-like)
- bmp2 (bone morphogenetic protein 2)
- nog2 (noggin 2)
- pthlh (parathyroid hormone-like hormone)
- bmp3 (bone morphogenetic protein 3)
- nog4 (noggin 4)
- phospho1 (phosphatase, orphan 1)
- fbxl15 (F-box and leucine-rich repeat protein 15)
- lgr4 (leucine-rich repeat containing G protein-coupled receptor 4)
- alpl (alkaline phosphatase, liver/bone/kidney)
- sp7 (Sp7 transcription factor)
- gdf10 (growth differentiation factor 10)

Identifier: GO:0001503
Synonyms: bone biosynthesis; bone formation; osteogenesis
Parent terms: is a multicellular organismal process
Child terms with annotated genes: osteoblast differentiation (13); bone mineralization (7); ossification involved in bone maturation (2)
